# PPARGC1B

Organism: Homo sapiens
Source: miEAA, miRTarBase mature

microRNAs (35):
- hsa-miR-378a-3p
- hsa-miR-23b-3p
- hsa-miR-378i
- hsa-miR-30c-5p
- hsa-miR-329-3p
- hsa-miR-6768-5p
- hsa-miR-378b
- hsa-miR-362-3p
- hsa-miR-378h
- hsa-miR-30b-5p
- hsa-miR-214-3p
- hsa-miR-423-5p
- hsa-miR-186-5p
- hsa-miR-6793-3p
- hsa-miR-361-3p
- hsa-miR-422a
- hsa-miR-766-3p
- hsa-miR-484
- hsa-miR-3941
- hsa-miR-4269
- hsa-miR-378d
- hsa-miR-5582-5p
- hsa-miR-378c
- hsa-miR-30d-5p
- hsa-miR-8485
- hsa-miR-499b-5p
- hsa-miR-378e
- hsa-miR-3692-3p
- hsa-miR-30e-5p
- hsa-miR-378f
- hsa-miR-193b-3p
- hsa-miR-30a-5p
- hsa-miR-6715b-5p
- hsa-miR-603
- hsa-miR-3925-3p
